regulation of muscle cell differentiation
Bos taurus, Gene Ontology annotations

Any process that modulates the frequency, rate or extent of muscle cell differentiation.

Identifier: GO:0051147
Parent terms: is a regulation of cell differentiation
Regulates: regulates muscle cell differentiation
Child terms with annotated genes: negative regulation of muscle cell differentiation (18); positive regulation of muscle cell differentiation (35); regulation of smooth muscle cell differentiation (14); regulation of striated muscle cell differentiation (32)
Aspect: biological process
Evidence codes: IEA electronic annotation; ISS sequence or structural similarity

Genes annotated directly (1):
- IGF2 (insulin like growth factor 2): involved in, ISS

Genes annotated directly: involved in, IEA (5):
- SUPT6H (SPT6 homolog, histone chaperone and transcription elongation factor)
- CAMK1 (calcium/calmodulin dependent protein kinase I)
- OR10J5 (olfactory receptor family 10 subfamily J member 5)
- MYOCD (myocardin)
- CDK9 (cyclin dependent kinase 9)

Further genes annotated to more specific terms (49):
BHLHE41 ZC3H11A IGF1 MMP14 MYOD1 TGFB1 HEY1 DLL1 FRS2 TCF23 OLFM2 DKK1 SIRT1 CYP26B1 GSK3B ID2 NOTCH1 SMYD1 MAML1 EREG BMP10 ACTN3 NOTCH2 BHLHA15 SIK1
PTBP1 MYF5 MEF2C ENG ARRB2 NOTCH4 SHOX2 MYOG NFATC3 ATP11A GPER1 NFATC1 FZD7 RBM4 SHH HDAC5 PROX1 BMP4 MDM2 MESP1 PIEZO1 EDN1 EFEMP2 MYF6
